# negative regulation of branching involved in ureteric bud morphogenesis

Organism: Rattus norvegicus
Source: Gene Ontology annotations
Aspect: biological process
Evidence codes: ISO sequence orthology; ISS sequence or structural similarity

Any process that decreases the rate, frequency or extent of branching involved in ureteric bud morphogenesis, the process in which the branching structure of the ureteric bud is generated and organized. The ureteric bud is an epithelial tube that grows out from the metanephric duct. The bud elongates and branches to give rise to the ureter and kidney collecting tubules.

Genes annotated directly (2):
- Bmp4 (bone morphogenetic protein 4): acts upstream of or within, ISO | involved in, ISS; ISO
- Tacstd2 (tumor-associated calcium signal transducer 2): involved in, ISS; ISO

Identifier: GO:0090191
Parent terms: is a negative regulation of multicellular organismal process; is a regulation of branching involved in ureteric bud morphogenesis; is a negative regulation of morphogenesis of an epithelium
Regulates: negatively regulates branching involved in ureteric bud morphogenesis
